Compound: CHEMBL259820
Species: Homo sapiens
Database: DSigDB
Evidence: ChEMBL activity

Targets (1):
- NR3C1 (nuclear receptor subfamily 3 group C member 1)
